Organism: Xenopus laevis
Source: Gene Ontology annotations
Aspect: biological process
Evidence codes: IMP mutant phenotype

Genes annotated directly (1):
- sox3.S (SRY-box 3 S homeolog): acts upstream of or within, IMP PMID:15302595

Further genes annotated to more specific terms (36):
foxa1.L, nlk.2.S, foxa4.L, p2ry4.L, insm1.L, sox7.L, cxcr4.S, ventx1.S, foxa1.S, sia1.L, gdf3.S, lhx1.L, nodal2.L, cxcr4.L, ventx1.L, nodal1.L, map3k7.L, fzd7.S, tle4.S, tbx20.L, stat3.2.L, foxh1.L, vegt.L, foxa2.L, foxa4.S,
pnhd.L, cxcl12.L, sox17a.L, foxd3.L, fzd7.L, stat3.L, ventx1.2.S, rab7a.L, eomes.L, fgf8.L, foxa2.S

GO term: formation of primary germ layer
The formation of the ectoderm, mesoderm and endoderm during gastrulation.
Identifier: GO:0001704
Parent terms: is a anatomical structure formation involved in morphogenesis; part of gastrulation
Child terms with annotated genes: ectoderm formation (1); endoderm formation (6); mesoderm formation (32); cell fate commitment involved in formation of primary germ layer (3)
